Organism: Homo sapiens
Source: ChEA3 tissue library, fibroblast
Content: genes co-expressed with the factor in samples of this tissue

Co-expressed genes (300):
MTMR2, RP13-539F13.2, MZT1P1, VPS13C, RP5-1053E7.2, RP1-85D24.3, AC010525.5, KNOP1P4, CTD-2282P23.1, SCAND3P1, AC144568.4, MRPL50P4, SLC30A9, RP1-261D10.1, RP11-373N22.4, ELOCP30, SUMO2P18, CEP350, RP11-184B22.2, CAMK4, BMP3, GSTM2P1, RP11-212P7.1, ZBED5, AC005154.8,
RARS2, OSBPL9, SPDEF, NLRP3P1, FBXO28, C11orf21, VPS26BP1, PHYH, RPS7P3, RGPD8, POLG2, RALGAPA2, SF3B1, ATP6V1C1, RPEP3, AL356053.1, DST, RP11-710M11.1, ALKBH2, STAT4, MTCYBP32, UBE2D3, CMTR2, PDE12, LRRC7,
MSMO1, RP11-51F16.8, APPBP2, PGAP4, GTPBP10, MATR3, HCFC2, RPS4XP5, LIPI, RP11-440D17.5, CNOT7P2, LRRC39, ZSCAN30, ATP6V1H, ERCC6L2, RGPD5, HNRNPH1, IGDCC4, MYH15, PFN2, THAP6, TP53INP1, CEP290, CD164, MIER3,
TMEM263, JMY, ZNF770, MAP10, CSRNP3, NAE1, ASB7, CASP3, SOX4, ZNF776, ACAP2, RCOR3, SRGAP3, GALM, POLR2B, TMOD2, CHM, ACSL3, KRT18P35, OR1F1, BLTP3B, SERINC1, DNAJA2, BRWD1, ZFAND6,
RLF, ZNF35, KIDINS220, RRM2B, NDUFA5, FNIP1, NCAM2, DECR1, RRP8, RP11-619A10.1, CLEC20A, BIRC6, HERC1, NRSN1, SNAP25, IFNAR1, AP3S1, MMADHC, ERCC8, BCL2L1, MYT1L, IDI1, RP11-326I11.1, LRRC1, RALGAPA1,
TXLNB, RP11-727F15.14, SMAP1, GRM5, CEP85L, HNRNPCP3, RWDD3, RP11-166O4.4, TADA2A, RAD18, BCLAF1, STMN4, PARG, PPM1L, SARAF, HNRNPH2, GPRIN3, NAA30, HLF, ZNF136, FAM120B, CLTC, BNIP2, SLC7A14, SMG1P5,
HSPA4L, MRPS30, NGLY1, PAIP1, SH3BGRL, LYSET, WTAP, KIFAP3, ATRX, C1orf56, TMEM151A, AKAP9, RMND5A, PDIK1L, CTNNB1, TCEAL8, CYP51A1, PHLDB2, PIKFYVE, ARMCX1, VPS41, RANP4, SUB1, KIF5C, HIBCH,
TEX35, CNEP1R1, ETAA1, DUSP26, BLTP1, KRTAP5-2, RUFY3, ZNF644, OGA, DDX5, TBC1D3G, DNAJC16, ALS2, RNASEL, SDCBP, ZFR, CEP104, KRABD2, CPE, IFT81, KIAA0408, DNAJB14, MAP3K1, ZNF449, VAMP7,
CYFIP2, AASDHPPT, RP11-228M15.1, SEPTIN7, GNG2, ABCC4, SELENOF, PPARGC1A, TTC3, TWF1, CCDC144BP, MICU2, AC069282.6, ATF7IP, MARCHF7, HECTD2, TET2, PDE5A, UBC, RP11-170L3.4, TAX1BP1, BTBD1, AKAP11, RLIG1, N4BP2L2,
CIBAR1, IGF1, STK17B, ANP32CP, LRP1B, TBC1D12, DCLK1, TTBK1, SPATA7, ZCCHC7, SECISBP2L, XPR1, SUCLA2, ZNF44, PPWD1, CCNG1, TFPI, GSTA4, ABCD2, FASTKD1, DCAF13, CACUL1, AFTPH, SEMA6D, MINDY3,
ICE2, TIMMDC1, KALRN, SESN3, ZFAND5, TCEAL7, DNAH10OS, COG3, DYNC2H1, SBF2, REV3L, DOK6, EAF1, APC, RARB, SP3, SNX13, RRAGB, ASB4, MIA3, SC5D, NOAZFP, HMGN1P15, CTD-2194F4.2, ATP6V1G2,
BTN3A3, BMS1P2, FKBP7, SMU1, TMEM106B, AP000619.5, CSNK1A1, PIP4P2, IRX6, RAB3A, LNPEP, MRFAP1L1, HEMGN, HELZ, F2R, CNTN1, FAM151B, SMIM15, MAP9, SRSF3, DDHD1, NECAP1, ZNF658, WDSUB1, ZNF619P1

Transcription factor: MSANTD4 (Myb/SANT DNA binding domain containing 4 with coiled-coils)
